# MAML1 (mastermind like transcriptional coactivator 1)

Organism: Homo sapiens
Source: RegNetwork

Targets (13):
CDK8 CREBBP EGR1 EP300 HEY1 MAML1 NOTCH1 NOTCH2 NOTCH3 NOTCH4 RBPJ RBPJL TNFRSF12A
